tyrosinemia type III
Mus musculus, Alliance of Genome Resources disease annotations

A tyrosinemia that has material basis in deficiency of 4-hydroxyphenylpyruvate dioxygenase disrupting the break down of tyrosine.

Identifier: DOID:0050727
Synonyms: 4 hydroxyphenol pyruvic acid oxidase deficiency disease; 4-hydroxyphenylpyruvate dioxygenase deficiencies; 4-hydroxyphenylpyruvate dioxygenase deficiency; 4 hydroxyphenylpyruvate dioxygenase deficiency disease; 4-hydroxyphenylpyruvic acid oxidase deficiency; hereditary tyrosinemia, type III
Parent terms: is a tyrosinemia
Evidence codes: IEA electronic annotation; TAS traceable author statement

Associated genes (1):
- Hpd (4-hydroxyphenylpyruvic acid dioxygenase): implicated, TAS (Hpd<hty>) | implicated via orthology, IEA based on HPD (Hsa), Hpd (Dme)
